Organism: Homo sapiens
Source: miEAA, NPInter mature

microRNAs (1):
- hsa-miR-193b-3p

microRNA set: PACSIN2
